Organism: Homo sapiens
Source: Rat Genome Database disease ontology annotations
Evidence codes: IAGP association of genotype and phenotype

Genes annotated directly (12):
- APAF1 (apoptotic peptidase activating factor 1): IAGP from ClinVar PMID:25741868
- CHCHD10 (coiled-coil-helix-coiled-coil-helix domain containing 10): IAGP from ClinVar PMID:25741868
- DLC1 (DLC1 Rho GTPase activating protein): IAGP from ClinVar PMID:25741868
- EFEMP1 (EGF-like fibulin extracellular matrix protein 1): IAGP from ClinVar PMID:25741868
- HECW2 (HECT, C2 and WW domain containing E3 ubiquitin protein ligase 2): IAGP from ClinVar
- LEO1 (LEO1 component of Paf1/RNA polymerase II complex): IAGP from ClinVar PMID:25741868
- PDE6A (phosphodiesterase 6A): IAGP from ClinVar PMID:22128245
- RYR1 (ryanodine receptor 1): IAGP from ClinVar PMID:16621918
- SLC6A3 (solute carrier family 6 member 3): IAGP from ClinVar PMID:16199547
- TUBA1A (tubulin alpha 1a): IAGP from ClinVar PMID:25741868
- UBR5 (ubiquitin protein ligase E3 component n-recognin 5): IAGP from ClinVar PMID:25741868
- WBP11 (WW domain binding protein 11): IAGP from ClinVar PMID:25741868

Further genes annotated to more specific terms (1):
- BRAF (B-Raf proto-oncogene, serine/threonine kinase)

Disease: spina bifida occulta
A spina bifida that is characterized by minor splits in the vertebrae where the outer part of some of the vertebrae is not completely closed.
Identifier: DOID:0080073
Synonyms: closed spinal bifida; dermal sinus; occult spina bifida
Parent terms: is a spina bifida
Child terms with annotated genes: tethered spinal cord syndrome (1)
